ribosome (GO:0005840)
Caenorhabditis elegans, WormEnrichr library GO Cellular Component GeneRIF Predicted zscore

Set type: genes predicted for the term from their co-expression with genes already linked to it

Genes (200):
ddl-2 nucl-1 attf-3 dog-1 let-711 mdt-17 T19B4.5 bltp-2 zfr-1 xpd-1 spk-1 sqv-5 npp-9 puf-10 C10G11.6 F41H10.3 F53F8.5 cnk-1 dagl-2 rga-4 gsox-1 pqn-20 fkb-6 W04A8.6 athp-1
Y57A10A.31 glh-2 dcaf-1 rsks-1 ama-1 lst-6 maco-1 B0511.12 ntl-3 gls-1 fcho-1 Y61A9LA.10 C01F1.6 mel-28 hpo-11 chs-1 T24B8.7 marc-6 F56C9.10 egl-45 cbd-1 Y65A5A.2 ubxn-3 pipp-4P rde-12
snf-6 sut-2 sel-5 cept-2 smc-4 luc-7L3 thum-1 npp-3 lin-23 D1044.6 pygl-1 nte-1 F55F10.1 imph-1 F20G4.2 Y34D9A.7 ced-3 Y56A3A.16 picd-1 hsp-90 Y71G12B.13 gyf-1 tsct-2 vps-35 gfat-1
psme-4 taf-6.2 par-4 cmtr-1 uba-2 gfat-2 alkb-8 hecd-1 clk-2 T23H2.3 zyg-9 cand-1 eif-3.B F54E12.2 fnip-2 nos-3 lin-36 kin-4 cul-3 pdzd-8 ssl-1 akap-1 acly-2 scc-3 dhhc-8
rskn-1 eel-1 daf-2 C14B1.7 larp-1 imb-3 Y71G10AR.4 scpr-1 bris-1 sec-16A.1 par-3 gld-1 zyg-8 apc-17 Y17G7B.21 chc-1 F45F2.10 Y79H2A.3 cct-7 hrde-1 rabx-5 egg-1 Y41D4B.4 pitr-1 pod-1
ptc-1 mrck-1 ztf-20 rbc-2 max-2 npp-14 cgh-1 ppm-1.D let-765 dock-11 pcf-11 M04F3.5 W06E11.1 M03C11.3 K10C3.4 let-526 hum-1 acs-13 Y53F4B.9 rike-1 mrp-7 top-3B rrf-3 set-9 maph-1.2
rbm-26 nmy-2 Y55B1AR.2 cye-1 Y48G1C.8 Y54G11A.1 dgk-4 pis-1 sep-1 H05L14.2 dis-3 inpp-4B rme-2 vps-54 hrpu-1 pqn-59 bath-40 Y50D7A.8 xpo-1 nhl-2 C50F2.2 F59E12.6 Y59A8B.21 pifk-1A tat-5
mel-46 hsp-1 M106.2 pqn-87 parp-1 phkb-1 slmp-1 pad-1 cyld-1 mask-1 arid-1 laf-1 snrp-200 gla-3 ints-1 scav-2 mtm-10 dna-2 lat-1 scc-2 ZK688.5 C32D5.10 wnk-1 npp-7 vbh-1
